Cell type: Red Pulp Reticular Cell, spleen
Species: Homo sapiens
Database: Human Reference Atlas ASCT+B tables
Located in: Splenic Cord
Organ: spleen
References: https://doi.org/10.1111/imm.12469; https://doi.org/10.1038/nri2588

Protein markers (9):
- Integrin b1+
- Integrin a3+
- CXCL12+
- Integrin a4+
- Integrin a5+
- PDGFRb+
- Desmin+
- PDGFRa+
- CD54+
